Med1 (mediator complex subunit 1) (part 3 of 5)
Mus musculus, TFLink, small- and large-scale evidence

Targets, continued:
Fam168a, Vav1, Dhrs13, Gatad2b, Pkia, Twf2, Cela2a, Madcam1, Camkmt, Ift52, Ppp2r5e, Plec, Ccdc181, Cd2ap, Echdc1, Neurl2, Glis2, Srsf5, Sez6l, Bcl2l12, Or13a1, D1Pas1, Ptrh2, Mrps14, Pde6b,
Trf, Fam219b, Lhfpl5, Bri3, Snrpg, Tufm, Itgbl1, Ltbp1, Nrm, Tmem54, Slc51b, Nif3l1, Fibp, Erbb2, Rps17, Ism1, Zc2hc1c, Mef2a, Apoh, Gipc2, Atp6v1c2, Vpreb1a, Fbxl8, Cox19, Nlgn2,
Irf7, Atp1b1, Slc22a5, Nup160, Cd151, Ddx52, Rnf125, Golt1a, Ttc28, Rmp64, Atad3a, Mbd6, Zfp462, Abcc4, Kntc1, Siah1b, Hk1, Sema4f, Rps6kc1, Ces2h, Zfp943, Elmod2, Cox6a1, Rmi2, Tatdn1,
Trim54, Psma4, Apobec3, Akr1a1, Alg3, Il17rc, Muc3a, D16Ertd472e, Carns1, Lysmd1, Clpx, Fosl1, Tln1, Ccnjl, Aurkc, Klc4, G6pc1, Mettl25, Marchf8, Snrnp35, Ndrg4, Paox, Taf4, Ppard, Rnf10,
Crlf2, Sec11a, Lpcat3, Bloc1s5, Cyp2c67, Acaca, Trpv3, Clec4g, Plxnb1, Gfm2, Zdhhc15, Slc51a, Npm3, Avl9, Jun, Grhpr, Spindoc, Cdk13, Arhgap6, Rnf208, Myl12a, 9130213A22Rik, Rchy1, Cul4a, Ca14,
Ulk4, A330017A19Rik, Mamdc2, Rnf5, Gkap1, Nherf1, Ypel1, Atp1a2, Selenom, Ttc17, Erap1, Zfp352, Zfyve26, Lrrc36, Rpusd3, Cxcl12, Prkra, Bex1, Gin1, Rsph6a, Slc25a15, Zfp566, Zfp984, Sis, Psmd6,
Pex13, Tigar, Tmed6, Rgs22, Psip1, Ppdpf, Iqcc, Slc1a3, Eml5, Arhgap29, Edn3, Mctp2, Dcn, Actl6a, Ctxn2, Tbpl1, Kctd13, Zp3, Crkl, Dnajc25, Ckmt1, Rpa3, Lyset, Abcc6, Smcr8,
Exosc2, Arhgef5, Grpel2, Gm42957, Dnajc1, Spmip7, Lrrc49, Rhoa, Fam163b, Pigw, Ddx17, Decr1, Slc7a3, Pdzk1ip1, Frat1, Hrk, B3gnt8, Neurog1, Nhlrc1, Cotl1, Snx5, Dpysl5, Prss36, Ccdc43, Irf6,
Rnf227, Rrbp1, Phykpl, Edem1, Sfpq, Clcn2, Zfp267, Tacstd2, Pcbp1, Luc7l2, Grip2, Bbip1, Tubd1, Ccdc186, Lbx2, Celf2, Morc2a, Dnai7, Gm6658, Clp1, Nmbr, Rpl41, Togaram2, Tssc4, Pdia6,
Ltbp4, Dram2, Dpy30, Ubash3b, Tpm4, Lrrc28, Aar2, Pck2, Nsmaf, Fem1b, Bloc1s1, Gnao1, Cox7a2, Kcnt2, Or7h8, Apmap, Ncoa1, Fbxo8, Osr2, Slc2a2, Ssu72, Ldlr, Rbmx2, Smim11, Phf20,
Anxa5, Ppp1cc, Sh2d4b, Macir, Wbp1, Oas1b, Exoc3l4, Samd1, Tlr1, Ccdc86, Hipk4, Cdca3, Tmx1, Herc4, Ctsc, Mbnl3, Mup20, Ppp1r7, Mitf, Asah2, Cfap300, Vezf1, Tbc1d22a, Atp6v0a1, Map3k5,
Cby1, Rcbtb1, Fimp1, Tlcd3a, Mrpl19, Rpe, Mgat3, Styx, Fosb, Fam174b, Hdgf, Nufip2, Btrc, Alcam, Srsf11, Zfp709, Txnrd1, C1qtnf1, Pgbd5, Fibcd1, Gpr155, B4galnt1, Stap2, Def8, Zfyve21,
Gabarapl1, Exosc5, Serpine3, Nfam1, Syne1, Fdft1, Scyl1, Pcdha2, Plekhs1, Susd5, Bin3, Rps6ka4, Gys2, Pcgf5, Hibch, Ppp4r3a, Ccdc18, Prkcsh, Nudt19, Fgf17, Lrif1, Slc28a2, Phf11, Ssr4, Alkbh7,
Abca1, Unc5d, Slc13a2, Uimc1, Cdhr18, Nat8f4, Acrbp, Dda1, Yju2b, Zfp518a, Toe1, Nccrp1, Hoga1, Kazald1, C2, Il6ra, Nudcd2, Arb2a, Cimap1b, Gm2237, Spin4, Cnnm2, Egln3, Zfp1004, Slc60a2c,
Cdc23, Rbmx, Celf3, Col5a3, Mgst2, Gm17364, Myo6, Ptgr3, Gm4922, Hsp90ab1, Pla2g3, Ppil3, Tnk1, Abcc10, Nkx3-1, Gm28845, Derpc, Reps2, Elavl2, Erc2, Pafah1b2, Bub1, Slc50a1, Usp32, Xlr5c,
Amigo1, Slc25a40, Ier3, Cep20, Pcgf2, Kifc3, Wdr81, Esrp2, Mgl2, Mycl, Efcab5, Mipol1, Uhrf1, Slc25a25, Baz2a, Slc34a2, Rdh9, Lrrc25, Catsperg1, Yme1l1, Btaf1, C4b, St13, Penk, Rpp21,
Arhgef7, Cdk8, Dynlt5, Nkpd1, Bcan, Znrf1, Cse1l, Hps6, Rps3a1, Cfdp1, Arhgef11, Trem2, Nsun2, Mien1, Gm10719, Zfp13, Rsrc2, Fgf22, Ino80d, Fam89b, Utp14a, Sh2d4a, Gse1, C1qtnf12, Heatr3,
Fgf7, Mkrn1, Tmod3, Ddx56, Prpf18, Kdelr3, Btf3l4, Or5p50, Wwp1, Cel, Krtdap, Minpp1, Gdpd5, Fbxl17, Polr1g, Ttc8, Ccdc171, Tmem116, Disp2, Rbpms2, Inhca, Nasp, Rimbp2, Lrrc57, Slc22a4,
Zfp953, Pcsk9, Calhm5, Med7, Lratd1, Ankrd16, Rab39b, Acap2, Pbx2, Phospho2, Trgv5, Cdc50b, Yipf5, Crocc, Podxl, Acvr1b, Gdpd1, Wdr91, 1700010I14Rik, Mrps17, Rftn2, Smox, Rab44, Dyrk1b, Ide,
Tmem9b, Castor1, Marcks, Syne4, Abcg5, Samsn1, Slc6a8, Ptgs2, Timm8a2, Lman2, Ndufb3, Chkb, Klhl34, 9130230L23Rik, Smurf2, Tbxas1, Saxo2, Cfap46, Junb, Slc25a35, Pin1, Rnf214, Rbm14, Cdh4, Stk17b,
Krt36, Tmem242, Apobr, Ldhb, Fdxr, Fezf2, Aqp7, BC025920, Arhgap9, Dera, Pdk4, Pspc1, Bckdha, Il6, Oxr1, Cutal, Mrpl54, Bank1, Abo, Popdc3, Gstp1, Arfgef1, Notum, Ccl2, Aktip,
Sec14l4, Rps26, Gm10563, Nipa2, Idh1, Cd81, Ppil6, Naip2, Kdm7a, Flacc1, Syce1, Gdf7, Aimp2, Tmprss2, Marchf9, Cdkl1, Arhgap32, Kpnb1, Kcnq4, Acsf3, Fam229b, Dnah7b, Hoxa4, Syngr4, Tusc2,
Zfp111, Ralgds, H2ac8, Rbp2, Gale, Sparc, Chn1, Adcy3, Cox7a1, Slc47a1, Serp1, Fndc1, Trim43a, Gnl3l, Cmklr2, Smyd3, Pals1, Sox14, Rpp40, Kif1b, Omg, B4galt5, Apom, Wnk4, Zfp105,
Trio, Gask1a, Gm44503, Crybb3, Wdr62, Ndufa9, Ralb, Syt3, H2bc1, Mns1, Gins1, Brat1, Atg12, Polr2k, Uchl1, Taar7a, H2ac22, Slc10a3, Gbf1, Fzd7, Arhgap18, Sfrp4, Brwd1, Pafah1b3, Aldh2,
Trnt1, Atp9b, Thumpd1, Pcnx3, Tldc2, Alg1, Slc3a2, Taf1a, Cwc27, Grk4, Sema3g, Ighv1-58, Cpxm1, Elof1, Zbtb14, Trmt6, Noc2l, Ate1, Map2k4, Nudt14, Nipsnap2, Eif3m, Pramel15, Bsg, Slc19a2,
A730015C16Rik, Meioc, Pcdhga7, Zfp91, Rab8b, Tekt2, Mta3, Sapcd2, Rragc, Bex3, Man1a, Fv1, Kif15, Mapk10, Qrsl1, Smim29, Cap1, Itpkc, AA474408, Wdr73, Mfn1, Gid4, Kazn, Ttc41, Plgrkt,
Cstdc2, Zfas1, Ktn1, Zfp213, Pon2, Lgmn, Tlnrd1, Serpina6, Ccdc200, Cblb, Zcchc17, Mapre3, Isoc2a, Sema6b, Mrpl21, Sult6b2, Fastkd5, Cfap61, Rad9b, Il7r, Ccny, Slc60a2b, Reep4, Acbd5, Tubb5,
Mycn, Icmt, Myl6, Nf1, Mnd1, Atp8b2, Cela1, Serpinb5, Cacfd1, Etf1, Man1a2, Tmed3, Agr2, Zc3h12d, Akr1c14, Slc35b3, Trim15, Ubfd1, Cab39, Ppp1r35, Fgfrl1, Elmo1, Pi4k2a, Sh3rf1, Oas1d,
Fut9, Armcx5, Hcst, Gm9961, Ccnq, Zfp248, Ms4a5, Ppid, Sack1a, Slc4a8, Rnf183, Elk1, Angel1, Cep41, Clta, Cutc, Slc46a3, Acvr1c, Relb, Rbm20, Pfkfb2, Cntnap4, Kcng3, Slc35f1, Vamp3,
Fam185a, Gm9, Usp45, Slc68a1, Zdhhc12, Akap12, Dgka, Supt16, Htr1d, Lgals4, Atp10b, Ift74, Gpr162, Kdm2b, Csf2ra, Rbm12, Commd9, Atp6v1c1, Vdac1, Mmp8, Paxbp1, Tpst2, Mtnd4l, Polr1f, Ddx4,
Mrm2, Snhg16, Odc1, Irf2bp1, Lyst, Poldip2, Pcbd2, Sf3b1, Neil2, Cops7b, Myo7a, St6galnac3, Gab3, Gm6871, Atp5pd, Id3, Zfp114, Trim28, Ankfy1, Cdkn2d, Tmem126b, Edf1, Cggbp1, Aldh1l2, Casp3,
Klhl33, Gpatch3, Mgat5b, Saal1, Rpl3, Proser1, Dppa4, Rela, Idi1, Setd3, Actr1b, Has3, Pdxp, Brca2, Cnn3, F9, Manf, Ptprt, Hoxa7, Exo5, Armc10, Klhdc1, Heatr6, Fbxl9, Slc6a6,
Pacs2, Efcab6, Rims4, Magee2, Fastk, Fbxo5, Lyz2, Vwa5a, Anxa11, Taf11, Pom121, Vgll4, Snw1, Map6, Atp11b, Megf11, Casp4, Ece2, Ackr4, Itfg2, Scand1, Zfpl1, Il36rn, Stk26, Bid,
Ahcyl2, Gab2, C2cd4d, Abcb5, 2510039O18Rik, Tmem50a, Arhgap39, Slc1a7, Tpd52, Mtmr11, Pam, Catsper1, Pax5, Vwa1, Tpmt, Mapk1ip1, Adam17, Tada1, Rasl11b, Ap1g2, Plekhh2, Zup1, Tgds, Tshz1, Mroh6,
Stxbp2, Eml2, Camta2, Mas1, Gins2, Anpep, Taf10, Ptpn14, Mettl13, Tnfsfm13, Selp, Ndufa7, Fez1, Arrdc2, Cant1, Il12rb2, Zfp345, Ndufb5, Acadl, Ddit4, Pdlim2, Dnah2, Gfm1, Slc35d2, Spon2,
Gabpb2, Nt5dc3, Stx17, Sidt2, Rsph3b, Uox, Rnf186, Ttc7b, Gchfr, Coasy, U2surp, Dipk1c, Vil1, Scaf11, Adam33, Lsm1, Sack1b, Prkar2b, Idua, Epn3, Chac1, Slc39a3, Tnfrsf8, Cldn10, Rab5b,
Maml2, Nek2, Pcdhgb6, Zfp521, Adgrf1, Rag1, Zfp449, Gpt2, Slc28a1, Pdcd2l, Use1, Cfap54, Susd6, Ccnk, Polr2i, Nhlrc2, Kcnk4, Lman1, Ier2, Il1b, Tpd52l2, Gtf3c3, Ezr, Pdlim1, F8,
Sdr16c5, Cyb561a3, Stx5a, Ppp1r1b, Hpdl, Kcnf1, Fgf13, Zfyve27, Ak8, Icam5, Ppp1r13b, Senp7, Trim71, Prss42, Apol7a, Tox4, Catsperd, Ncoa2, Mapk3, Ebf1, Chst10, Treml2, Synpo2, Or1i2, Sirpa,
Wwox, Edn1, Ost4, Alkbh3, Ipo8, Guca2a, Vgf, Chpf, Mrap2, Cox7b, Zgpat, Gstk1, Sorbs2, Fance, Rnaseh1, Slc35d3, Nfu1, Rpl35a, Gmds, Mettl23, Yipf4, Pcdhgb2, Rnf166, Zfp629, Mettl4,
Ccdc196, Gstm6, Vwce, Isoc1, Cd55b, Orai3, Tmx2, Tk2, Ugt1a6a, Bysl, Nek4, Csn1s1, Cul7, Btbd1, Gm11175, Baiap2l1, B4galt6, Rd3, Atm, Med25, Tnks, Slc30a3, Pdcd2, Or1ab2, Glrp1,
Ccr5, Tuba8, Unc93a2, Pheta2, Lrfn2, Ube2h, Dgat1, Nr2f6, Map3k2, Gpr176, Hvcn1, Pikfyve, Agt, Acta2, Gga1, Pdik1l, Scg2, Prxl2b, Pif1, Safb2, Zbtb49, Lgals12, Aamp, Pitx2, Lcp2,
Gnat2, Zfp410, Narf, Prpf4b, Tgfbi, Prdx2, Mvp, Naa16, Ncaph, Mogs, Sall3, Tmem165, Ugcg, Iqce, Spata18, Tmem101, Mars2, Selenbp1, Ice1, Tmem170, Arf3, Pfpl, Haus8, Clec10a, Chrnb2,
Gcsam, Tmem144, Gak, Nkg7, Il17re, C9, Asb4, Idh2, Insyn1, Camk2n1, Spo11, Hhipl1, Elk3, Pdzd4, Wfs1, Acadsb, Hdac1, Abce1, Plekhg6, Clca1, Fxyd3, Myoz3, Ccng1, Brpf1, Kif6,
Carf, Slc60a1, F2rl2, Mcc, Etv6, Spryd3, Btbd10, Otos, Dusp22, Laptm5, Pold4, Gm28539, Prss48, Plscr3, Znhit6, Prn, Prim2, Ccdc116, Kdm5c, Cav2, Rhob, Ptger2, Rnaseh2b, Parp12, Cul1,
Lyplal1, Etnk1, Ndufb11b, Ubn1, Pias2, Ulk3, Anks6, Isx, Ltv1, Cops5, Nup155, Vldlr, Mterf1b, Taf3, Ercc4, Ccdc121rt2, Mei4, Prss12, Slc34a3, Proser2, Mvd, Mcmdc2, Slc25a3, Col13a1, Pemt,
Vdr, Dkc1, H2-Ob, Ikbip, Smndc1, Dnaaf1, Dhx33, Aamdc, Shcbp1l, Snapin, Ctsw, Kif24, Atp2b4, Sgms2, Washc5, Lrrc71, Upp1, Smc6, Lgi3, Lad1, Garin1b, Pxn, Trim34b, Amhr2, Tmem117,
Smdt1, Cpsf1, Eif1, Hars1, Ptpn5, Zfp597, Tmtc2, Gcn1, Sema5a, Cntn4, Exoc4, Scyl3, Adk, Sf3b4, Zfp442, Pnkp, Hmces, Ryr1, Gda, Coro6, Gm9903, Lcat, Larp7, Nrsn1, Vkorc1l1,
Ankhd1, Gas2, Scarb1, Rpl37a, Cpeb2, Klhl6, Trim8, Ier5l, Prrc2a, Pgrmc2, Tsr3, Ak2, Tmc5, Rbp1, Rab3b, Dhx29, Ccdc137, Fat1, Pcdhgb4, Gm5627, Med6, Gm10644, Slc12a9, Ubr7, Nup88,
Ccdc25, Cc2d2a, Tspan15, Sertad4, Zfp791, Arhgef38, Etv3, H3c1, Ccdc134, Setd1a, Slc25a14, Slc25a47, Sugt1, Mypop, Isl2, Neurl1b, Cxxc5, Mt2, Fosl2, Tax1bp1, Pilra, Gtf2h5, Mzb1, Rer1, Tsga13,
Papola, Lims2, Pln, Ccdc47, Prss46, Gng7, Mtrf1, F11, Ntn1, Gldc, Defb36, Nub1, Tacr3, Tnfsf13b, Slc35e2, Thbs1, Foxn1, Eif2s3x, Cdh17, Acsl3, Kctd17, Plcxd2, Igf2bp3, Atp6v1g2, Arl5a,
Plscr1, Foxo6, Nktr, Sowahb, Ctsf, Auts2, Ppp4r4, Isyna1, Prkaa2, Psma5, Mal, Jmjd1c, Slc5a12, Cd84, Zswim3, Pde3b, Syne3, Phxr2, Akr1b8, Tmem258, Aldh6a1, Nemp1, Rras2, Tgfbr1, Rai1,
Ints4, Sorcs1, Scarf2, Hephl1, Cartpt, Gm9925, Rbm33, Trim80, Rnf225, Cldn34c1, Zfp2, Fmnl1, Commd4, Zfp456, Phf6, A630076J17Rik, Cdh6, Zbtb34, Hspd1, Bach2, Cdk19, Sirt5, Brme1, Nsd3, Cyba,
Tex44, Hspa1b, Smc2, H2ac7, Cyp3a59, Tmem179b, Thoc7, Ccdc9b, Ndc1, Fbxo40, Rttn, Ccl9, Calr3, Ppip5k2, Caskin2, Nobox, Klhl3, Mall, Cdkl3, Tcf7, Prxl2a, H1f0, Tbc1d12, Inhbb, Camk1d,
Zmym1, Traf3, Or6c209, Txndc15, Saa1, Micall1, Clca4a, Vat1, Coq6, Flywch2, H2bc22, Psme1, Ppp2r1a, Chst4, Fgfr1op2, S1pr2, Wee1, Usp35, Ddah1, Endog, Ccpg1, Mis12, Pkdcc, Stkld1, Son,
Ptprf, Tstd1, Nicn1, Nprl2, Pnck, Ighv1-59, Spcs1, Gm49342, Baz1b, Tti2, Ttr, Saxo1, Gm8237, Sf3a3, Vwa7, BC049762, Ube3d, Apool, Cep295nl, H2ac20, Nat8l, Hspb9, Brcc3, Gss, Ssr1,
Slc1a1, Cep55, Fcf1, Exosc3, Zfp947, Hgh1, Defb34, Mmel1, Hrob, Gcfc2, Mfn2, Cacng2, Rgs6, Elmod3, Mnat1, Tspyl2, Ces1d, Apbb3, Upk1a, Ocrl, Snrpc, Nr6a1, Prelp, Chd5, Psmb8,
Tmem123, Gad2, Dap, Lrat, Il17c, Glra1, Clptm1l, Ccdc146, Wwc2, Foxred2, Otulin, Cdnf, Osbpl7, Srsf9, Hnrnpd, Slc66a3, Pgd, Diras2, Bpifb4, Gsx1, Ift54, Layn, Cx3cr1, Gpat3, Ppm1d,
Pitpnm1, Ctsb, Psmb10, Dnal1, Marf1, Tex264, Casp8ap2, Guca2b, Mrpl53, Plxna1, Mpc2, Cd68, Rtel1, Sec63, Zbtb38, Bcl6b, Nudt9, Marchf4, Ctr9, D430019H16Rik, Wrap53, Gabarap, Tob1, Rasgrf1, Gbp2,
Pfkl, Canx, Mif4gd, Mrpl51, Tsfm, Kank3, Klrg2, Tyw3, Zfp598, Ddx25, Nlrp4a, Rnf126, Trmt9b, Msantd3, Gm9978, Zfp64, Anxa6, Ccdc59, Unc50, Scn8a, Mettl16, Snapc1, Bco2, Rab3c, Rhoj,
Ldlrap1, Adipor2, Myg1, Serinc3, Il9, Kcnh3, Mrpl36, Map2k2, Atic, Lsmem1, Map3k15, Knop1, Polr3g, Abtb3, Gja4, Tyrobp, Zfp942, Vwa3a, Mapkapk3, Mmp19, Nuf2, Rcor3, Bcorl1, Rpl4, Ripk4,
Nrarp, AU040320, Cavin1, Stk31, Jup, Cfap100, Ttll13, Kdm1b, AB124611, Sfxn2, Ly6g2, Acap1, Ergic3, Zfp414, Camk2d, Slc4a4, Ap3d1, Ube2g1, Lix1, Yipf2, Spag5, Hao1, Tnnt1, Plpp5, Krtcap2,
Zbtb41, Kctd3, Kdm4c, Mast2, Dner, Abhd16a, Proser3, Timcc, Muc4, Tmem205, Sec14l1, Itln1, Mettl17, Timm8b, Cops6, Fyn, Pomgnt1, Rrm2, Aplp1, Plekhg4, Guca1a, Aco2, Mix23, Ccdc184, Trir,
Ncan, Sowaha, Rcn2, Sptbn1, Srp9, Rccd1, Cxadr, Mmab, Mlycd, Upf1, Ripply3, Dlgap2, Sall2, F930017D23Rik, Tgfbr2, C1ra, Sanbr, Thoc6, Ahcyl1, Gm14443, Nr1i2, Dnmt1, Nln, Bahcc1, Adgrd1,
Slc4a1, Cox6b1, Pigb, Yap1, Ttc19, Lrfn5, Tmem174, Afg2a, Tcf25, Naa11, Sptb, Rbfox2, Foxn2, Spout1, Pla2g10, Akt1s1, Med21, Wsb2, Riox2, Fkbpl, Iqsec2, Praf2, Tspan6, Smpd1, Fndc4,
Onecut1, Abhd10, Cacul1, Pam16, Arl6ip5, Phf19, Fam53b, Stx16, Sag, Trappc8, Chd1, Wscd2, Pttg1ip, Elapor1, Epha4, Styxl1, Pfdn2, Pcdh18, Tmem60, Actg2, Eif3i, Coq10b, Ighv1-13, Nucleolin, Fam169b,
Padi2, Itgb5, Ptprc, Plcd3, Glt8d1, Riok3, Rock1, Ikzf4, Zbtb10, Krt6a, Taf9b, Ush2a, Aldoc, Nlrp12, Polrmt, Dpm1, Tnfsf14, Srcin1, Prrc2b, Rax, Enc1, Terb2, Bcl6, Hspb6, Rictor,
Gjc3, Cep44, Nkain2, Zfp607b, Slc38a3, Rlim, Ttc9, Ccdc77, Plagl2, Grcc10, Snx4, Pole3, Dcaf7, Ccl25, Hoxa11, Txnl1, Eif3j1, Fth1, Aanat, Polr3d, Zfyve28, Hoxb13, Rpusd1, Trim59, Zfp740,
Lrrc41, Dvl2, Shf, Styxl2, Hlx, Cyp2j9, Paf1, Psme3, Tubgcp5, Ufm1, Flnb, Scgb2b27, Sipa1, Ctif, Hoxc8, Ngf, Polr2a, Erich1, Or55b4, Xtbd1, Saa3, Krt87, 1600014C23Rik, Id4, Eif3l,
Atp5pf, Ano4, Sh3pxd2b, Alyref2, Fam216a, Arl2, Chi3l1, Eif4e1b, Slc49a4, Tcte2, Cfb, 2310033P09Rik, Trappc1, Cnot3, Slc4a11, Exph5, Thsd7b, Tmem150a, Cyfip1, Ereg, Matr3, Prtg, Snrnp48, Tmbim1, Ghrh,
Klhl5, Ppp4c, Adad1, Napepld, Tmem132e, Cyp2e1, Aicda, Rtn2, Csf2rb, Wdr19, Mageb16, Numbl, Pdcd4, Or9i1, Nmur1, Ces3a, Men1, Sema6c, Eif2a, Med20, Lyzl1, Gm21863, Sik3, Usf1, Ndn,
Gars1, Glce, Zbtb17, Fhip2a, Flt3l, Foxo3, Nfxl1, Mrps2, Efnb1, Pin4, Tulp4, Sdha, Tm2d1, Or5g29, Ccdc159, Cxcl10, Sema4g, Nppc, Lum, Zmpste24, Mthfd1, Coa7, Akip1, A4galt, Cyc1,
Slc47a2, Rangrf, Hbp1, Tmem271rt, Zfp185, Arc, Mtmr9, Gulp1, Fam228a, Clpp, Kyat3, Stk35, Akr1c20, Dhx58, Smc3, Sdf4, Tmem229b, Rock2, Glb1, Chd4, Atp2a3, Ociad2, Zfp1003, Dnajc27, Cdk5rap2,
Ciz1, Lpl, Gpa33, Pxylp1, Tmem87b, Rab11fip2, Lrrc2, Dagla, Sgta, Msi2, Zfp36l2, Loxl1, Eprs1, Ttc27, Zfp827, Larp1b, Sf3b6, Pabpc1l, Stab2, Tenm4, Tlcd4, Prpf4, Suv39h1, Ahnak, Fam72a,
Csgalnact1, Ddx3y, Epb41l2, Slc7a5, Bcl2l2, Il15ra, Wif1, Dock7, Rpl27, Sms, Pagr1b, Cacybp, Crebzf, Recql4, Ildr2, Plk1, Ppp1r13l, Prr33, Chtf8, Doc2b, Alx3, Tmem135, Rhbdl3, Prdm4, Pgs1,
Sephs1, Emilin2, Clcf1, Clic1, Cers6, Lrrc78, Ifit3, Naa15, Lhx9, Cdk14, Ms4a10, Eif4g1, Napg, Cyb561d2, Ubl3, Lrrc8b, Jam3, Aldh18a1, D830030K20Rik, Lgr6, B4gat1, Tenm3, Bcl2a1c, Zfhx2, Rpl8,
Nmt2, Axdnd1, Reep3, Cyp4a10, Gorab, Ism2, Zfp825, Tgfa, Rhd, Sgo1, Plod1, Gjb6, Gtf2h4, Lenep, Snph, Lpar6, Bola1, Coprs, Gm21886, Muc20, Aadac, Lrwd1, Mymx, Vinac1, Eif4e3,
Mmgt2, Pwwp3b, Mgat5, Hdac4, Togaram1, Usp43, Spdya, Cyp7b1, G3bp1, Cryge, Trmt1, Lrrtm2, Rassf1, Hykk, Gramd1a, Igkv15-103, Oxsr1, Prickle1, Mettl27, Eif1a, Pfn4, Cwc25, Kif9, Rtn4, Mtrex,
Irf5, Vcf1, Tmsb10, Hs3st2, Tnfsf12, Ssbp3, Brd2, 4930544D05Rik, Tshz2, Il12b, Qars1, Cd300ld, Ndufs2, Polh, Lancl1, Epb41l1, Klhl21, Prrt2, Ube2g2, Spg21, Pign, Mdfic, Mcm9, Stam2, Nusap1,
Gfi1b, Epc2, Smo, Pcdh17, Snapc2, Metrnl, Nr1d2, Or5d39, Ghdc, Rfx3, Chst5, Ube2q2, Gm43517, Xylb, Them4, Glrx2, Rnf7, Dbn1, Emc4, Usp49, Csrp2, Spag9, Syngr3, Nol4, Stk10,
Coq4, Pigv, Kng1, Arhgap42, Cd38, Ltc4s, Acp1, Crip2, Ankrd22, Mmp11, Slc17a6, Dlx2, Rnf8, Bacc1, Tnfsf8, Ube2d1, Rassf3, Med14, Lox, Hint2, Ogdh, Tollip, Prps1l3, Agtrap, Cldn7,
Rab29, Clec2h, Mctp1, Gpatch2l, Smim19, Morf4l1, Gem, Ttyh3, C3, Slc5a11, Ing5, Impdh1, Casp14, Morc3, Arhgap15, Tcf3, Polr2d, Pdp1, Triqk, Pla2g12b, Ube2u, Dapk3, Sez6, Gfod1, Rnf217,
Robo1, Dennd6a, Mrpl18, Chchd2l2, Zfp940, Qtrt2, Misp, Cyp2d26, Thg1l, Lim2, Lrrc58, Tgfbr3l, Prkcd, Tubg2, Eif5b, Hspbap1, Zfp655, Ifna1, Cilk1, Actr6, Rps9, Ugt2b5, Zfp946, Ebag9, Tceal5,
Trav3-3, Xpnpep1, Vmn1r45, Exoc1, Cpne5, Ighv8-2, Galnt16, Egfr, Pafah2, Arg2, Mob1a, Gapdh, Paxx, Rpp38, Gpd2, Plcb4, Tfb1m, Abcg8, Tubgcp6, 4930513O06Rik, Ldaf1, Traj39, Pex7, Ankrd39, Zbtb8a,
Rpl39, Gjb5, Itpk1, Pbx1, Bmpr2, Gng14, Fbxl3, Fzd6, Lcor, Aga, Gngt2, Hmx3, Slc30a4, Nuggc, Ccdc13, Mro, Arap1, Efcab7, Afm, Pccb, Nudc, 1700013H16Rik, Gpam, Rbm26, Stn1,
Fam168b, Wfdc10, Zfp729a, Zfp850, Gm11027, Cptp, Lipt1, Ppfia4, Psmb4, Eml1, Sorbs1, Colgalt1, Dek, Tnc, Cdc50a, Tnf, Vars2, Lefty2, Gm13283, Nelfa, Htr5a, Ndufa13, Vgll3, Srpk1, Hpse,
Arhgap33, A730061H03Rik, Tpcn2, Plk2, Zfp472, Ccl3, Rps23rg1, Caml, Mtif2, Nkain4, Ptbp2, Ak9, Icam1, Arid1b, Map3k8, Tbc1d17, Smarcc1, Muc13, Cxcr1, Trim27, Fancm, Fbln1, Cntrob, Shisal2a, Arnt,
H2-Eb1, Tm4sf1, Kcnj10, Htatsf1, Dcps, Cdc42bpg, Kcne3, Gtf2h3, Cyb561, Actr2, Psma1, Slc35b1, Robo4, Hes2, Ffar4, Fam90a1b, Fen1, Tbc1d10b, Zscan4e, Eri3, Cenpi, Pdpk1, Xpnpep3, Uqcc6, Lgsn,
Bicdl2, Chmp3, Zfp516, Stmn1, Fbl, Apold1, Csnk2a1, Sdf2, Endou, Pard6a, Mphosph8, Col11a2, Tal1, Fam222a, Plekhj1, Gclc, Lama1, Tenm2, Gm9955, Traf6, Nop16, Ednrb, Pom121l12, Srrd, Szrd1,
Nup50, Adra1b, Ppp1r16a, Mob3a, Srpk3, Rpl38, Tppp3, Rgp1, Mprip, Taok3, Dffa, Bphl, Pofut2, Dixdc1, Ptpn9, Ybx3, Dguok, Trappc6b, Syngr1, Plekha5, Zfp36l1, Mpp4, Odf2l, Mtx3, Glt28d2,
Zbtb7a, Fcer1g, Irf9, Fgf2, Gtpbp8, B3galt5, Orc4, Fam78b, Gpalpp1, Traj32, Ubl5, Clec4a1, Tmem64, Sdk1, Tmem25, Rims1, Prmt2, Tsen2, Dbnl, Ptprcap, Thoc2, Smtnl1, Dctpp1, Btnl9, Ighv3-4,
Ankrd34a, B3galnt2, Vps13a, Gpn1, Rraga, Klhl41, Chchd6, Dpm2, Klhl18, Itga9, Cmbl, Cfap210, Col28a1, Mri1, Nherf2, Aars2, Ube4a, Hapln1, Ogfod1, Kcnc3, Lrrk1, Gm3512, Tmem42, Agap3, Commd8,
Slc25a11, Fzr1, Rcc1, Mgst1, Fas, Hspb1, Nvl, Pip5k1c, Slc27a2, Nanos1, Diaph3, Gsta1, Arl4a, Rlbp1, Ndufc2, Kif19a, Gm10382, Cadm2, Cxcl3, Gm5113, Itsn2, Kctd1, Pik3r6, Mcm10, Gm11032,
Ccdc138, Matk, Ogdhl, Fchsd1, R3hcc1, Tmbim6, Gnpda2, Col6a2, Nr2f1, Plcl1, Rit2, Nuak1, Pacsin2, Gmpr, Abcg4, Atp6v1f, Il2, Atxn7l1, Ino80c, Thsd4, Garre1, Yju2, Vmp1, Prrt1b, Cnih1,
Prr14l, Lama4, Srcap, Actr3, Gpr137b, A630001G21Rik, Lpar3, Syngr2, Stxbp4, Camsap2, Epha8, Evi5, Zyg11b, Magohb, Peg12, Agrp, Micu1, Prr19, Seh1l, Lmod3, Cnot6l, Ndufa1, Incenp, Or2b7, Tomm7,
Zic3, Osgepl1, Phyhip, Cebpg, Zmym5, Gtf2e1, Dpy19l3, Sun3, Lsm14a, Gpn3, Snx25, Ttll11, Ten1, Tmsb4x, Aldh3a2, Scaf8, Dnm3, Diablo, Gpank1, Ncbp1, Pdp2, Pakap, Pdzd11, Trp53, Tmem163,
Eps8l1, Sptan1, Nek1, Nsa2, Prph2, Zfp251, Appl2, Tnik, Leng1, Bltp3b, Esrrg, Igkv4-81, Serhl, Gm3248, Gstt3, Rap2c, Atp6v0c, Adgrg2, Stoml1, Ilf2, Snx16, Or2z8, Sft2d2, Hsh2d, Lrrtm3,
Eeig1, Shc4, Kat2a, Ucp2, Per2, Hoxb5, Tcerg1, Hrh3, Uba5, Dus2, Abcd3, Gm20449, Pllp, Rgcc, Tra2b, Exd2, Ppp1r14d, Amn, Zfp975, Osgin1, Klk1b22, Slc35d1, Rnf6, Ccr7, Cd36,
Uba1, Ddx50, Nlrx1, Bdnf, Sos2, D5Ertd579e, Manea, Sumo1, Gltpd2, Adgrg5, Foxk2, 2810408A11Rik, Mup3, Vps33a, Tmem161a, Fkbp3, Lonrf2, Or1e34, Prrg3, Tspan9, Tcaf2, Cxcl1, Pofut4, Ccdc92b, Surf4,
Cstf2t, Sting1, Blm, Prpf19, Slc11a1, Rgsl1, Haus6, Dyrk4, Mlc1, Ipo9, Atf7ip, Fggy, Pex11g, Gcc1, Or11m3, Myt1l, Knstrn, Gm29427, Prcd, Hsf4, Pip4p2, Ssbp2, H2ac15, Ffar2, Eipr1,
Dcaf6, Cog5, Dgkh, Rhbg, Ptrhd1, Ints1, Fhod3, Etl4, Kmt2e, Txn1, Rev1, Enthd1, Or13j1, Zp1, Hps4, Mpv17l2, Ifnb1, Qsox2, Pef1, Bhmt, Clec1b, Cep164, Pld2, Fbxo42, Gla,
Sec13, Aste1, Traf1, Cyp2c23, Colec12, Gpr35, Dlat, Extl2, Ch25h, Gm21738, Ltf, Upf3a, Acbd4, Rhobtb3, Cd200r1, Tasor2, Ypel2, Cenpw, Dkk4, Rnf167, Fzd9, Pop4, Zfp992, Airim, Arl4d,
Creb3, Serpina3i, Sgcz, Pde8b, Cacng3, Dnai2, Ddah2, Cct6b, Atp5mc2, Mthfsl, Eif2b2, Mgat4b, Elapor2, B3gnt5, Bbs1, Smim13, Mrps22, Ankrd9, Msh3, Tomm5, Krt28, Asb1, Papss1, Capn12, Suclg1,
Adamts5, Tpgs1, Rhpn2, Mbip, Slc2a13, Mfap5, Kit, Milr1, Serpina3n, Wdr53, Slc35b2, Gm5468, Ehd4, Runx3, Cfap53, Mutyh, Matn2, Yae1d1, Dsp, Vma21, Ift38, Herc3, Bhlha15, Taok2, Tent5a,
Selenon, H2-T13, Napsa, Sbds, Exoc5, Nek9, Daxx, Tmem176b, Cfap97d2, Gabbr2, Nupr1, Cyth3, Jade3, Csdc2, Pacs1, Parpbp, Ddb1, Cdh10, H2ac13, Pou4f2, Uba3, Rasa2, Crabp2, Gabrb1, Ankdd1a,
Tmprss4, Tmem106a, Sqor, Tgfb1i1, Fkbp7, Gm20403, Haghl, Slc17a2, Med24, Trak1, Timm50, Cdip1, Casp16, Clhc1, Tmem68, Sox8, Pdcl2, Tfb2m, Iba57, Sp7, Rbm8a, Gkn3, Washc4, Ggh, Capn2,
Cyp27a1, Nxph3, Slc25a24, Mbnl2, Cdh20, Vta1, Ranbp10, Pltp, Luc7l, Rbms2, Gm17268, Cryl1, Ghitm, Zfp467, Bag2, Msl2, Zbtb20, C8a, Sdr9c7, Pitrm1, Pstpip1, Ntrk2, Zw10, Asgr2, Fbxo10,
Tmem161b, Rnf123, Igdcc3, Mlxipl, Arpin, Slc17a3, Rap1a, Zfp536, Zfp800, Tsc22d4, Slc9a9, Rad1, Zfp319, Trim56, Dnah10, Gprc5c, Map4k4, Upk3a, Plekhg3, Dpy19l1, Lipe, Ehd2, Olfml3, Aldob, Fermt2,
Abcc5, Pih1d2, Gpr22, Ltbp2, Tnfsf13, Rps23, Pitpnc1, 4921504E06Rik, Cnksr1, Cd276, Cracdl, Pop1, Tnrc6b, Dusp8, Dach2, Stx11, Gpat2, Asic4, Dmd, Pold3, Pxmp4, Atf1, Mib2, Cipc, Pitpnm2,
Zfp704, Slitrk4, Klhl23, Pno1, Cdh13, Xrcc1, Fstl5, Alg8, Pdlim3, 4833439L19Rik, Akain1, Dscam, Cfl1, Cckbr, Slc52a3, Hmcn1, Tsr2, Tulp3, 8030474K03Rik, Erp44, Rps4x, Zfp937, Cep250, Tcea3, Tafa2,
Ing3, Gamt, Prss16, Bicd2, Gli1, Ak4, Taf7l2, Slc66a1, Zbtb46, Ccdc149, Sclt1, Actn3, Akap7, Ctag2l1, Htr1a, Ctu2, Pan3, S1pr4, Cpsf4l, Dis3l2, Trip6, Trim21, H2-DMb1, Pias1, Acnat1,
Cldn14, Ruvbl2, Colgalt2, Snta1, Atp6v1b2, Sash3, Cald1, Itgb2, B3gnt3, Pdk3, Hells, Inafm1, Dcun1d3, Usp31, Faim2, Anapc2, F13b, Slc9a8, Rimklb, Slc18a2, Usf2, Limd2, Mfsd6, Ndufa3, Tent5d,
Or2i1, Zfp773, Ifrd1, Siva1, Wdr11, Foxred1, Cep19, Ddx59, Lpar2, Wls, Zfp819, Sgms1, Ces1f, Cfap52, Tor1b, Btk, Pcnx2, Kcp, Fgf4, Krtap12-21, Gm14548, Gm28557, Prelid1, Alpk1, Micu2,
Tagap, Cdhr5, Fancg, Atg4c, Efhb, Kif26b, Fcrl1, Bhlhb9, Mettl21a, Pcnp, Nsmce4a, Ap1s2, Ssc4d, Ercc8, Vegfa, Gm5150, Mrps10, Azgp1, Tmc6, Efhc1, Il1rn, Jade1, Agrn, Myo10, Hspb7,
Krt15, Paqr5, Septin7, Dpp7, Ppp1r8, Iars2, Cd22, Hcls1, Derl3, Hs3st3a1, Scamp2, Ogfrl1, Ubald2, C2cd3, H2bc3, Chst11, Mon1b, Kbtbd8, Ndufb7, Ttc39b, Trim12c, Ctla2b, H2ac1, Fhl4, Timm10b,
Fzd5, Zfp57, H2bc18, Metrn, Ufsp1, Ctnna1, Hsd17b3, Cdx2, Fgf18, Vmn1r211, Capsl, Pigg, Bcl2l13, Gnb1l, Aasdh, Sass6, Btg3, Gcnt3, Cldnd1, Npepps, Robo3, Mex3c, Pdzd2, Col26a1, Efhd2,
Aloxe3, Slamf7, Serpina3k, Gcnt4, Ripor3, Cdk7, Gm13278, Slc22a1, Rbpj, Cxcl9, Zfp184, Brca1, Gon7, Smad6, Spic, Mospd1, Grik2, Phactr3, Pprc1, Xntrpc, Or8b43, Ugdh, Mroh3, Stx7, Pdlim4,
Prkce, Mlh3, Zcrb1, Rnf144b, Igf2bp1, Ptpru, Trappc14, Dnm2, Rasgrp2, Tat, BC051142, Dpp6, Mrpl58, Castor2, Cct4, Rspo4, Ecd, Retreg3, Abhd18, Mfap3, Bcat2, Asph, Dmc1, Cdk2, Ublcp1,
Ddx1, Babam2, Efcab14, Mplkipl1, Ncam2, Atp6v0a4, Rexo1, D330020A13Rik, Washc1, Cnbd2, Socs6, Cacna1b, Hint1, Btnl10, Shpk, Mtco1, Sdc4, Gm20695, Pcbd1, Nfs1, Odr4, Actn4, Gcat, Enho, Fars2,
Bltp3a, Gata6, Mmd, Clcc1, Mmgt1, Slfn14, Gm5148, Ube2e1, Trim44, Rft1, Rufy1, Ift43, Fgl2, Zfp84, Grin2c, Nat8f1, Hhex, Pak3, Cyp2d9, C3ar1, Htr3a, 1700018B08Rik, Slc13a4, Cacnb1, Septin9,
Coq3, Cep72, Cx3cl1, Capn3, Plekha1, Npepl1, Shisa6, Twsg1, Slc43a1, Myh11, Kcnj2, Ly75, Angptl6, Zfp300, Ankrd2, Sp4, Mcrip2, Dnase2b, Rpap1, Ppie, Galnt13, Cct3, Mat2b, Chrm4, Vps26a,
Glp2r, Chst8, Gm8113, Asxl3, Wdr6, Ankrd65, Hmgcs2, Rtn4ip1, Cryba2, Slc35e3, Wdr26, Ctnnbl1, A930003A15Rik, Rtkn2, Stau1, Ighv1-61, Trgv7, Pkd2l2, Notch3, Rptor, Tmem63c, Cebpa, Slc22a14, Zfp119a, Fto,
Kcnq5, Adra2b, Stat5b, Wasf1, Cebpz, Gm4792, Prune2, Mgll, Cenpx, Tmem198b, Sell, Ercc6, Mtch1, Cox7c, Spata17, Mis18a, Setd2, Shank1, Alg2, Septin5, Scube1, Cimap3, Coa4, Lrig3, Elob,
Lrp8, Peli3, Trnau1ap, Zfp119b, Mcat, Dnase2a, Cstdc1, Trmo, Sart1, Tbcd, Snx30, Alkbh5, Apip, Clmn, Dapk1, Smim10l1, Fer, Tmem217, Stub1, Nfya, Trav3-4, Gdf3, Zfp882, Clec4d, Ammecr1l,
Edc3, Ugt1a9, Trhr2, Klhl7, Tshz3, Zfp710, Pparg, Otud3, Frg1, Ift70b, Med19, Myl2, Tet3, Fzd10, Brox, Dtymk, Gtpbp10, Rev3l, Tbx15, Rfx5, Gimap5, Serpinb9b, Cyp4f40, Pyurf, Fkbp5
